autosomal dominant distal hereditary motor neuronopathy 15
Homo sapiens, Alliance of Genome Resources disease annotations

An autosomal dominant distal hereditary motor neuronopathy that is characterized by adult onset of slowly progressive distal weakness and atrophy of the lower limbs associated with absent reflexes and that has material basis in heterozygous mutation in the BAG3 gene on chromosome 10q26.

Identifier: DOID:0051042
Synonyms: HMND15; NEUROPATHY, DISTAL HEREDITARY MOTOR, AUTOSOMAL DOMINANT 15
Parent terms: is a autosomal dominant distal hereditary motor neuronopathy
Evidence codes: IAGP association of genotype and phenotype

Associated genes (1):
- BAG3 (BAG cochaperone 3): implicated, IAGP
